Organism: Candida parapsilosis CDC317
Source: Gene Ontology annotations
Aspect: biological process
Evidence codes: IEA electronic annotation

Genes annotated directly: acts upstream of or within, IEA (6):
- WAL1 (actin-binding protein)
- CPAR2_803250 (uncharacterized protein)
- COF1 (cofilin)
- MLC1 (Mlc1p)
- RVS161 (amphiphysin-like protein)
- CPAR2_400520 (F-actin-capping protein subunit beta)

GO term: mitotic actomyosin contractile ring assembly
Any actomyosin contractile ring assembly that is involved in mitotic cytokinesis.
Identifier: GO:1903475
Synonyms: actomyosin contractile ring assembly involved in cytokinesis after mitosis; contractile ring assembly involved in mitotic cytokinesis; cytokinesis, actomyosin contractile ring assembly involved in mitotic cytokinesis
Parent terms: is a actomyosin contractile ring assembly; is a assembly of actomyosin apparatus involved in mitotic cytokinesis
